Organism: Homo sapiens
Source: ChEA3 tissue library, osteoblast
Content: genes co-expressed with the factor in samples of this tissue

Co-expressed genes (300):
SMPDL3A, GLCCI1, ANTXR1, CBX6, ZFP36L1, SUSD6, C1S, PLXNB1, IGFBP4, ZFP36, SLC40A1, PPARGC1A, SEMA3B, NIPAL2, FAM110B, NEK9, SLC9A9, MTSS2, C10orf105, DCN, C1R, COL16A1, CTDSP2, THRA, ITPKB,
FBXL7, SLC7A7, ABHD4, NFIA, TNS3, SLC27A3, VGLL4, LAMB2, PBXIP1, RP11-106M3.2, SELENBP1, CCR7, TMEM184C, PNPLA7, NATD1, RNASEL, ADHFE1, GAS1, TCF7L2, LITAF, EPHX1, ATXN7L1, LAPTM4A, SULF2, MTHFR,
NPR2, PRPF40B, APP, SKOR1, BOC, BTG2, LTBP4, LRRK2, ZBTB4, FMOD, STOM, ZFP36L2, FBLN2, POM121L9P, SIK2, RSPO3, HSD17B1P1, ITPKC, CD81, ADGRD1, PTK2B, ZCCHC24, ANGPTL1, GDPD5, NID1,
GGTLC4P, LEPROT, OR13E1P, MGP, SLC38A4, ZNF319, IGF1R, BCL6, SLC35E2B, UST, SLIT3, CAPN3, PLA2G6, WBP1L, ABCC5, CFB, MOSMO, METTL25B, ADAM33, GPRASP1, SLC2A9, ZFP41, ADAMTS9, ANKRD24, GABARAPL1,
PDZRN3, C1RL, VPS39, PDE4A, NUMBL, RP11-162P23.2, CNOT12, LRP10, CBLN3, NCK1, TNS2, R3HDM2, WLS, SNN, REV3L, IL1R1, CREBBP, ELF1, CLSTN3, STK36, MBTPS1, SLC2A10, ZDHHC1, SECTM1, FBLN5,
GBP2, CRTC3, PLEKHO2, RSPO1, ERMP1, CBX7, FRAS1, GGTLC2, ABHD16A, MAP2K5, CYP27A1, LDB1, STAT3, LMBRD1, TPCN1, CLU, MR1, CDC20P1, IFNGR1, ADGRA2, CH17-472G23.4, PTPRA, TRANK1, MPPE1, BTN3A3,
MKX, KLF9, SGCE, DTX4, CACFD1, FAXDC2, MAP2, GGT7, ARHGAP20, WDR19, TBKBP1, OSR2, MPHOSPH8, RAB3D, FGF17, SYNGAP1, FNDC3A, ANKRD33B, PBX1, ATP8B2, VEGFD, TNFRSF1A, CNNM3, PIK3R1, KAT8,
EPHB6, RASL12, GSTM5, ELANE, TSPOAP1, CD7, MAN1A1, TMEM8B, TRAF1, PRRT2, CD302, GPR78, LY75-CD302, CYP7B1, APOD, TECPR2, BTN3A1, PTPRU, ZNF608, SYPL2, POR, PDK4, SCN1B, FAM167B, TTC17,
CRTC1, KCNIP2, RETSAT, PRRC2B, RASL11A, RECK, IRS2, PLEKHA6, IFT140, ADH1A, MLLT6, TMEM198B, TMTC1, TMEM140, PISD, C14orf93, COQ8B, USP53, FYCO1, ENGASE, ZNF519P3, JMJD7-PLA2G4B, MEGF8, CYBRD1, SLC10A6,
PHF2, IGF1, ALX3, MOB3C, ZNF862, SAP30L, FBLN1, ADH1B, ZNF362, ERBB2, PHETA1, SLC25A27, HR, TMEM115, ATXN7L2, CSDC2, HSD11B1, CD248, CD27, AC114755.3, TM2D3, SIX5, AHCYL1, TMEM35B, COL3A1,
RANBP10, DNMT3A, RAMP1, CPZ, ETFDH, TBC1D10C, MAP3K12, GAA, GPR20, PLSCR4, ZCCHC2, PEX6, KIAA0319L, ABCA8, WASHC2A, NFATC4, PALM2AKAP2, NR1H3, TENT5C, GRK5, ALDH1A1, ZBTB22, GALNT15, ZNF517, WDSUB1,
FHDC1, LGALS9, C6orf89, CSF1, NADK, PLAC9, SIRT3, BBS1, IL6R, SLC26A11, CYP19A1, ZNF302, EDNRB, BHLHE22, HDAC5, PSAP, SOD3, C3, DGCR2, BMP4, RGCC, CEBPD, RIPOR3, NBEA, LRP1

Transcription factor: ZHX2 (zinc fingers and homeoboxes 2)
